Set: PAK3
Species: Homo sapiens
Database: Harmonizome dataset Pathway Commons Protein-Protein Interactions
Description: p21 protein (Cdc42/Rac)-activated kinase 3. PAK proteins are critical effectors that link Rho GTPases to cytoskeleton reorganization and nuclear signaling. PAK proteins, a family of serine/threonine p21-activating kinases, serve as targets for the small GTP binding proteins Cdc42 and RAC and have been implicated in a wide range of biological activities. The protein encoded by this gene forms an activated complex with GTP-bound RAS-like (P21), CDC2 and RAC1 proteins which then catalyzes a variety of targets. This protein may be necessary for dendritic development and for the rapid cytoskeletal reorganization in dendritic spines associated with synaptic plasticity. Defects in this gene are the cause of non-syndromic mental retardation X-linked type 30 (MRX30), also called X-linked mental retardation type 47 (MRX47). Alternatively spliced transcript variants encoding different isoforms have been identified. [provided by RefSeq, Jul 2008] (NCBI Entrez Gene Database, 5063)
Link: http://www.ncbi.nlm.nih.gov/gene/5063
Set type: interacting protein
Association: protein-protein associations from low-throughput or high-throughput protein-protein interaction data
Measurement: association by data aggregation

Genes (61):
ACTA1 ACTA2 ACTB ACTBL2 ACTC1 ACTG1 ACTG2 ARHGEF6 ARHGEF7 CDC42 CDH5 CTNNA1 CTNNB1 CTNND1 EFNB1 EFNB2 EFNB3 EPHB1 EPHB2 EPHB3 EPHB4 EPHB6 FES FYN GIT1
GIT2 ITSN1 JUP LIMK1 MAP3K1 MAPK10 MAPK11 MAPK14 MAPK8 MAPK9 MYL12A MYO6 NCK1 NCK2 NEDD8 NRP1 PLK1 PLXNA1 PLXNA2 PLXNA3 PLXNA4 PXN RAC1 RAC2 RAC3
RAF1 RHOU ROCK1 SEMA3A SNCA SRC STMN1 STMN4 SYN1 TRIO UBC
